Gene set: PMC6910185 F7
Species: Homo sapiens
Database: Enrichr library PFOCR Pathways 2023
Study: PMC6910185
Set type: genes read from a pathway figure of a published paper
Resource: https://pfocr.wikipathways.org/

Genes (12):
- MAF (MAF bZIP transcription factor)
- PTEN (phosphatase and tensin homolog)
- EGFR (epidermal growth factor receptor)
- TIRAP (TIR domain containing adaptor protein)
- MYD88 (MYD88 innate immune signal transduction adaptor)
- ATF2 (activating transcription factor 2)
- MMP9 (matrix metallopeptidase 9)
- MAK (male germ cell associated kinase)
- MMP2 (matrix metallopeptidase 2)
- BCL2 (BCL2 apoptosis regulator)
- TLR4 (toll like receptor 4)
- NQO1 (NAD(P)H quinone dehydrogenase 1)
